positive regulation of protein localization to cell surface
Homo sapiens, Gene Ontology annotations

Any process that activates or increases the frequency, rate or extent of protein localization to the cell surface.

Identifier: GO:2000010
Synonyms: positive regulation of protein localisation at cell surface; positive regulation of protein localization at cell surface
Parent terms: is a positive regulation of protein localization; is a regulation of protein localization to cell surface
Regulates: positively regulates protein localization to cell surface
Aspect: biological process
Evidence codes: IBA biological aspect of ancestor; IDA direct assay; IEA electronic annotation; IMP mutant phenotype; ISS sequence or structural similarity

Genes annotated directly (18):
- STX4 (syntaxin 4): involved in, IMP PMID:21720706
- AKT1 (AKT serine/threonine kinase 1): involved in, IEA
- TNF (tumor necrosis factor): involved in, IDA (has input SELE) PMID:19366699
- TM2D3 (TM2 domain containing 3): involved in, IDA (has regulation target NOTCH1) PMID:38016980
- CACHD1 (cache domain containing 1): involved in, IDA (has input CACNA1G) PMID:30181139
- RIC3 (RIC3 acetylcholine receptor chaperone): involved in, IDA PMID:32204458
- MAP1A (microtubule associated protein 1A): involved in, ISS (has input UniProtKB:P35436; occurs in neuron; has target end location synaptic membrane; has input UniProtKB:Q01097; occurs in neuron); IEA
- STX3 (syntaxin 3): involved in, IMP PMID:21720706
- GPD1L (glycerol-3-phosphate dehydrogenase 1 like): involved in, IMP PMID:17967977; IMP (has input SCN5A) PMID:19666841
- RANGRF (RAN guanine nucleotide release factor): involved in, IDA (has input SCN5A) PMID:18184654; IMP PMID:23420830
- ABCA7 (ATP binding cassette subfamily A member 7): involved in, ISS
- MIR520B (microRNA 520b): involved in, IDA (has input C3) PMID:20574151
- HSP90AB1 (heat shock protein 90 alpha family class B member 1): involved in, IDA PMID:23431407
- EPHB2 (EPH receptor B2): involved in, IEA
- MIR520E (microRNA 520e): involved in, IDA (has input C3) PMID:20574151
- SNX33 (sorting nexin 33): involved in, IDA (has input APP) PMID:18353773; IDA (has output TF) PMID:18353773
- TYROBP (transmembrane immune signaling adaptor TYROBP): involved in, IMP PMID:23715743
- TMEM35A (transmembrane protein 35A): involved in, IDA PMID:26875622; IDA PMID:27789755; IDA PMID:28445721; IDA PMID:32204458; 3 more
